GO term: UTP catabolic process
Species: Pseudomonas aeruginosa PAO1
Database: Gene Ontology annotations
Description: The chemical reactions and pathways resulting in the breakdown of UTP, uridine (5'-)triphosphate.
Identifier: GO:0046052
Synonyms: UTP breakdown; UTP catabolism; UTP degradation; UTP hydrolysis
Parent terms: is a nucleoside triphosphate catabolic process; is a pyrimidine ribonucleoside triphosphate catabolic process; is a pyrimidine ribonucleotide catabolic process; is a UTP metabolic process
Aspect: biological process
Evidence codes: IBA biological aspect of ancestor

Genes annotated directly (1):
- PA0935 (nucleoside triphosphate pyrophosphohydrolase): involved in, IBA
